Organism: Caenorhabditis elegans
Source: WormBase anatomy annotations

Genes expressed here (4):
- ten-1 (EGF-like domain-containing protein;Teneurin-1;Tox-GHH domain-containing protein): WBPaper00025239
- elt-6 (Transcription factor elt-6): WBPaper00004833
- egl-18 (Putative transcription factor egl-18): WBPaper00004833
- hcp-3 (Histone H3-like centromeric protein hcp-3): uncertain, WBPaper00005281

Genes expressed here: WBPaper00040986 (7):
ceh-32, ceh-41, eor-1, F21D5.9, lin-11, myrf-2, R144.3

Structure: ABpraaaaap
embryonic cell
Identifier: WBbt:0006176
Parent terms: is a embryonic cell
